HNF4A (hepatocyte nuclear factor 4 alpha)
Homo sapiens, ChEA3 tissue library, liver

Content: genes co-expressed with the factor in samples of this tissue

Co-expressed genes (300):
ABCC6 AKAP1 CRY2 GGCX RXRA MYORG GJB1 F2 LRRC3 CHDH ABCG8 SARDH C2 C2orf72 SLCO2B1 KLC4 PHAF1 SLC6A1 KLF15 SFXN5 ACACB SLC46A1 PPP6R2 SERPIND1 TFR2
IL6R F7 AGPAT3 ALDH4A1 CRAT ST6GAL1 BDH1 GLYCTK CGNL1 ITIH1 PIPOX ACSM2B HYAL1 CYP27A1 SLC25A42 PROC SERPINF2 SLC22A7 DHTKD1 VTN MAT1A ABAT SLC66A2 OXER1 TMPRSS6
ACAD10 PHLPP1 ATP2B2 SLC26A1 HJV ACSM2A SLC16A2 HPN ENTPD5 ARHGEF10L ACOX2 CYP4F3 GALT C1orf115 PCK2 ORMDL3 RETSAT LRP5 CES3 TCEA3 BHMT2 CDHR5 LIPG CPN2 SOWAHB
EPHX1 CYP8B1 AGXT RANBP10 TTC31 HSD17B4 OGDHL C4A C19orf12 AGMAT SS18L1 TTC38 CYP2D6 AMT OAF NHSL1 MYH14 PPARA ILRUN MOCS1 AKT2 ALDH5A1 SERPINC1 SLC43A1 SEMA4G
COQ8A UPB1 SLC47A1 ABCG5 TMT1A GPRC5C PNPO FN3K C3 SELENOO TRIM26 C1RL F12 SUOX TSPAN9 XYLB NIPSNAP1 PITPNM2 SLC16A13 ETNK2 NTN1 RUSF1 CEBPA NR1I2 DPYS
NIT1 MOGAT2 SLC5A9 ECHDC2 RORC SERPINA6 ESRP2 KNG1 QPRT SLC7A9 MAOB HAO1 TTBK1 HMGCS2 TIPE1 SLC25A10 ALDH1L1 SLC38A3 SHMT1 CECR2 EHHADH CYP4F2 MPND TEF GATM
PEX6 XDH IQSEC1 CYP4A11 SERPINF1 FTOP1 AZGP1P1 SCLY SEC14L2 MTMR4 STARD10 CTSZ ACBD4 CUX2 GOLGA2P5 HAAO CES2 MLXIPL PSD4 SALL1 HSD17B6 CBS SLC38A10 C1R PAH
GRHPR NGEF COL18A1 ABTB2 NAGS GC SLC2A4RG LDHD IVD SGK2 ITIH4 SORD SPATA25 DCAF11 TUT1 EXOC3L4 TNS2 MTARC2 OSGIN1 BOK C1S SLC22A1 CLDN14 CNDP2 FMO3
GPAM CBX7 GCGR TKFC SLC25A13 DNAH1 APBA1 INHBC PALM3 CFB SERPING1 BAAT GUCD1 GPLD1 C4B DCAF8 HDAC6 MCCC2 SYT7 ALDH8A1 ELFN1 PNKD DIO1 CAMKK2 ZNF512B
USP30 GLDC PKLR SEPHS2 SHPK PLXNB1 PRKAB2 ABCC6P1 TOLLIP DBH FMO4 RP5-966M1.6 SMO LIMS2 ADHFE1 LYNX1 CERS4 AGFG2 PID1 UROC1 FBXO17 NUGGC SERPINA4 SLC27A5 FTCD
SLC27A2 WWP1 SLC39A5 CNNM3 ITIH3 GPD1 UGT3A1 RAPH1 CHAD ACOX1 TRIM66 ACSS3 PNPLA3 C1orf226 MASP1 CYP4F12 REEP6 NNT TMEM176A ABHD14B IL11RA SLC28A1 PGM1 TBC1D24 SLC6A12
H6PD KLKB1 GNE BPHL ZNF444 DMGDH NDRG2 SLC25A18 PBLD THNSL2 SLC30A10 AC005336.4 SLC10A1 C8B MTARC1 TRPV1 MASP2 SIK2 SLC22A3 ACSL1 NR1H3 KRT17P8 F5 CYP2J2 AR
